GO term: (R)-carnitine transmembrane transporter activity
Species: Bos taurus
Database: Gene Ontology annotations
Description: Enables the transfer of (R)-carnitine from one side of a membrane to the other.
Identifier: GO:1901235
Parent terms: is a carnitine transmembrane transporter activity
Aspect: molecular function
Evidence codes: IEA electronic annotation; ISS sequence or structural similarity

Genes annotated directly (1):
- SLC22A1 (solute carrier family 22 member 1): enables, ISS; IEA
